GO term: response to cadmium ion
Species: Dictyostelium discoideum
Database: Gene Ontology annotations
Description: Any process that results in a change in state or activity of a cell or an organism (in terms of movement, secretion, enzyme production, gene expression, etc.) as a result of a cadmium (Cd) ion stimulus.
Identifier: GO:0046686
Synonyms: response to cadmium
Parent terms: is a response to metal ion
Child terms with annotated genes: cellular response to cadmium ion (1); stress response to cadmium ion (1)
Aspect: biological process
Evidence codes: HEP high-throughput expression pattern

Genes annotated directly (12):
- abcC14 (ABC transporter C family protein): acts upstream of or within, HEP PMID:39874878
- abcC6 (ABC transporter C family protein): acts upstream of or within, HEP PMID:39874878
- acaA (adenylate cyclase): acts upstream of or within, HEP PMID:39874878
- alyA (hypothetical protein): acts upstream of or within, HEP PMID:39874878
- frmA (FERM domain-containing protein): acts upstream of or within, HEP PMID:39874878
- gcsA (gamma glutamylcysteine synthetase): acts upstream of or within, HEP PMID:39874878
- gefB (Ras guanine nucleotide exchange factor): acts upstream of or within, HEP PMID:39874878
- gefQ (Ras guanine nucleotide exchange factor Q): acts upstream of or within, HEP PMID:39874878
- mms19 (hypothetical protein): acts upstream of or within, HEP PMID:39874878
- sodA (superoxide dismutase): acts upstream of or within, HEP PMID:39874878
- tpsA (alpha,alpha-trehalose-phosphate synthase): acts upstream of or within, HEP PMID:39874878
- ucpB (mitochondrial substrate carrier family protein): acts upstream of or within, HEP PMID:39874878

Further genes annotated to more specific terms (1):
- DDB_G0291187 (hypothetical protein)
